Gene list: TG(20:3n6/18:4(6Z,9Z,12Z,15Z)/22:4(7Z,10Z,13Z,16Z))
Species: Homo sapiens
Database: Harmonizome dataset HMDB Metabolites of Enzymes
Link: http://www.hmdb.ca/metabolites/HMDB53944
Set type: metabolite
Association: protein-metabolite associations by manual literature curation
Measurement: association by literature curation

Genes (34):
LIPA, APOA4, LIPG, PNLIP, LIPC, MTTP, CPT1B, LIPE, APOC3, CES1, DGAT1, SLC27A1, APOE, CPT2, CEL, PNPLA4, APOA5, DGAT2, LPL, CD36, PNLIPRP1, CPT1A, PNPLA3, CETP, MOGAT3,
PLB1, APOB, MOGAT1, MOGAT2, APOA1, P4HB, PNLIPRP2, MGLL, LIPF
